Organism: Mus musculus
Source: miEAA, GO Annotations indirect mature

microRNAs (27):
mmu-miR-709, mmu-miR-298-5p, mmu-miR-194-5p, mmu-miR-1896, mmu-miR-692, mmu-miR-362-5p, mmu-miR-377-3p, mmu-miR-3473c, mmu-miR-425-5p, mmu-miR-546, mmu-miR-9-5p, mmu-miR-1199-5p, mmu-miR-330-5p, mmu-miR-380-3p, mmu-miR-15a-5p, mmu-miR-145a-5p, mmu-miR-5113, mmu-miR-340-5p, mmu-miR-511-5p, mmu-miR-7a-5p, mmu-miR-3079-5p, mmu-miR-326-3p, mmu-miR-34b-5p, mmu-miR-24-3p, mmu-miR-876-5p,
mmu-miR-26a-5p, mmu-miR-532-5p

microRNA set: exocyst (GO:0000145)
